Set: Kleefstra syndrome
Species: Homo sapiens
Database: Harmonizome dataset WikiPathways Pathways 2024
Description: Kleefstra syndrome (KS) is a genetic disorder characterized by intellectual disability, childhood hypotonia, severe expressive speech delay and a distinctive facial appearance with a spectrum of additional clinical features. (Orphanet Rare Disease Ontology, Orphanet_261494)
Link: https://www.wikipathways.org/pathways/WP5351.html
Set type: pathway
Association: protein-pathway associations from curated pathways
Measurement: association by literature curation

Genes (29):
BAP1, SMARCC2, ARID1B, ACTL6B, KDM6A, PAXIP1, ASH2L, ARID1A, PAGR1, DPY30, RBBP5, SMARCA2, SMARCD2, SMARCC1, SMARCB1, SMARCD1, SMARCD3, H3-3A, H3-3B, WDR5, NR1I3, RXRA, ASXL1, ACTL6A, NCOA6,
SMARCA4, MBD5, KMT2C, EHMT1
